Organism: Homo sapiens
Source: TFLink, small- and large-scale evidence (part 3 of 4)

Targets, continued:
MTTP, MTUS1, MTX1, MTX2, MTX3, MUC1, MUC20, MUL1, MUSK, MUTYH, MVB12A, MVB12B, MVD, MVK, MVP, MX1, MXD1, MXD3, MXD4, MYADM, MYADML2, MYBBP1A, MYBL2, MYBPC1, MYBPH,
MYBPHL, MYC, MYCBP2, MYCN, MYD88, MYDGF, MYG1, MYH10, MYH13, MYH14, MYH15, MYH2, MYH9, MYL10, MYL12A, MYL12B, MYL4, MYL5, MYL6, MYL6B, MYLIP, MYLK, MYLK3, MYMX, MYNN,
MYO10, MYO16, MYO18A, MYO18B, MYO19, MYO1B, MYO1D, MYO1E, MYO1F, MYO3A, MYO5A, MYO5C, MYO6, MYO7A, MYO7B, MYO9A, MYO9B, MYORG, MYOT, MYPN, MYPOP, MYRF, MYRIP, MYSM1, MYT1L,
MZF1, MZT1, N4BP1, N4BP2, N4BP2L1, N4BP2L2, NAA10, NAA11, NAA15, NAA16, NAA20, NAA25, NAA30, NAA35, NAA38, NAA40, NAA50, NAA80, NAAA, NAALADL1, NAB2, NABP1, NABP2, NACA, NACA2,
NACC1, NADK, NADK2, NAE1, NAF1, NAGK, NAGLU, NAGPA, NAGS, NAIF1, NAIP, NALF1, NALF2, NANOGP8, NANOS1, NANOS2, NANOS3, NANP, NANS, NAP1L1, NAP1L5, NAPA, NAPB, NAPG, NAPSA,
NARF, NARS1, NARS2, NASP, NAT10, NAT16, NAT9, NATD1, NAV3, NAXD, NBAS, NBEA, NBEAL1, NBL1, NBPF1, NBPF19, NBR1, NCAM2, NCAN, NCAPD2, NCAPD3, NCAPG, NCAPG2, NCAPH, NCAPH2,
NCBP1, NCBP2, NCBP2AS2, NCBP3, NCEH1, NCK1, NCKAP1, NCKAP1L, NCKAP5L, NCKIPSD, NCLN, NCOA2, NCOA3, NCOA4, NCOA5, NCOA6, NCOA7, NCOR1, NCOR2, NCR2, NCR3LG1, NCSTN, NDC80, NDEL1, NDFIP1,
NDFIP2, NDNF, NDOR1, NDRG1, NDRG3, NDST1, NDST2, NDST4, NDUFA10, NDUFA11, NDUFA12, NDUFA13, NDUFA2, NDUFA5, NDUFA7, NDUFA8, NDUFAB1, NDUFAF1, NDUFAF2, NDUFAF3, NDUFAF4, NDUFAF5, NDUFAF6, NDUFAF7, NDUFAF8,
NDUFB1, NDUFB10, NDUFB11, NDUFB2, NDUFB3, NDUFB4, NDUFB5, NDUFB6, NDUFB7, NDUFB8, NDUFB9, NDUFC1, NDUFC2, NDUFC2-KCTD14, NDUFS1, NDUFS2, NDUFS3, NDUFS4, NDUFS5, NDUFS6, NDUFS7, NDUFS8, NDUFV1, NDUFV2, NDUFV3,
NEB, NEBL, NECAB3, NECAP2, NECTIN2, NEDD1, NEDD8, NEDD8-MDP1, NEDD9, NEGR1, NEIL3, NEK1, NEK10, NEK11, NEK2, NEK4, NEK7, NEK8, NEK9, NELFB, NELFE, NEMF, NEMP1, NEMP2, NET1,
NEURL2, NEURL4, NEUROD1, NEUROD6, NF1, NF2, NFAT5, NFATC2, NFATC3, NFE2, NFE2L1, NFE2L2, NFE2L3, NFIA, NFIL3, NFIX, NFKB1, NFKB2, NFKBIA, NFKBIB, NFKBIZ, NFRKB, NFS1, NFU1, NFX1,
NFXL1, NFYA, NFYB, NFYC, NGB, NGDN, NGEF, NGLY1, NGRN, NHERF4, NHLRC1, NHLRC2, NHLRC3, NHP2, NHSL1, NHSL3, NIBAN1, NIBAN2, NIBAN3, NICN1, NICOL1, NIF3L1, NIFK, NIM1K, NIN,
NINJ2, NINL, NIP7, NIPA2, NIPAL1, NIPAL2, NIPBL, NIPSNAP2, NIPSNAP3A, NIPSNAP3B, NIT1, NIT2, NKAIN1, NKAIN2, NKAIN4, NKAP, NKAPD1, NKAPL, NKD1, NKIRAS1, NKIRAS2, NKRF, NKTR, NKX3-1, NKX3-2,
NKX6-1, NLE1, NLGN1, NLGN2, NLK, NLN, NLRC4, NLRC5, NLRP12, NLRP13, NLRP14, NLRP4, NLRP5, NLRP6, NMBR, NME1, NME2, NME5, NME6, NME7, NME8, NME9, NMI, NMNAT1, NMRAL1,
NMRK2, NMT1, NMT2, NOA1, NOAZFP, NOB1, NOC3L, NOC4L, NOCT, NOD1, NOG, NOL10, NOL11, NOL12, NOL4, NOL6, NOL7, NOL8, NOL9, NOLC1, NOM1, NOP10, NOP14, NOP16, NOP2,
NOP53, NOP58, NOP9, NOPCHAP1, NOS1AP, NOS2, NOSIP, NOTCH1, NOTCH2, NOTCH2NLA, NOX5, NOXA1, NPAP1, NPAS1, NPAS3, NPAT, NPB, NPC1, NPC2, NPDC1, NPEPL1, NPFFR1, NPHP1, NPHP3, NPHP4,
NPIPB2, NPLOC4, NPM1, NPM2, NPM3, NPPB, NPR1, NPR2, NPR3, NPRL2, NPRL3, NPS, NPTN, NPW, NPY, NQO1, NR0B2, NR1D1, NR1H2, NR1I3, NR2C1, NR2C2, NR2E3, NR2F2, NR3C1,
NR4A3, NR5A1, NR6A1, NRAP, NRARP, NRAS, NRBF2, NRBP1, NRDC, NREP, NRF1, NRG2, NRL, NRN1, NRP1, NRTN, NRXN1, NSA2, NSD2, NSD3, NSDHL, NSFL1C, NSG2, NSL1, NSMAF,
NSMCE2, NSMCE3, NSMCE4A, NSRP1, NSUN2, NSUN3, NSUN4, NSUN5, NSUN6, NT5C, NT5C1A, NT5C1B, NT5C2, NT5C3A, NT5C3B, NT5DC1, NT5DC2, NT5DC3, NTAN1, NTHL1, NTMT1, NTMT2, NTN1, NTN5, NTPCR,
NTRK1, NTRK2, NTS, NUAK1, NUB1, NUBP2, NUBPL, NUCB1, NUCB2, NUCKS1, NUCLEOLIN, NUDC, NUDCD1, NUDCD2, NUDCD3, NUDT1, NUDT11, NUDT13, NUDT14, NUDT15, NUDT18, NUDT19, NUDT2, NUDT3, NUDT4,
NUDT4B, NUDT5, NUDT6, NUDT8, NUDT9, NUF2, NUFIP1, NUFIP2, NUMA1, NUMBL, NUP107, NUP133, NUP153, NUP155, NUP160, NUP188, NUP205, NUP214, NUP35, NUP37, NUP42, NUP43, NUP50, NUP54, NUP58,
NUP62, NUP85, NUP88, NUP98, NUPR2, NUS1, NUSAP1, NUTM1, NVL, NWD1, NXF1, NXPE1, NXPE2, NXPE3, NXPE4, NXT1, NYX, OARD1, OAS3, OAT, OAZ1, OAZ2, OBP2B, OCIAD1, OCIAD2,
ODAD1, ODAD3, ODAD4, ODAPH, ODC1, ODF1, ODF2, ODF2L, ODF4, ODR4, OFCC1, OFD1, OGA, OGDH, OGDHL, OGFOD1, OGFOD2, OGFOD3, OGFRL1, OGN, OGT, OIP5, OLA1, OLAH, OLFM3,
OLFML1, OLFML2A, OLFML2B, OMA1, OOEP, OOSP3, OOSP4A, OPA1, OPHN1, OPN3, OPN5, OPRK1, OPTN, OR10A2, OR10A5, OR10AD1, OR10AG1, OR10G2, OR10G4, OR10G7, OR10H1, OR10H5, OR10J1, OR10J3, OR10K2,
OR10R2, OR10S1, OR10T2, OR10Z1, OR11G2, OR13C3, OR13F1, OR13G1, OR13J1, OR14I1, OR1A2, OR1E1, OR1E2, OR1J1, OR1L6, OR1N2, OR2A12, OR2A14, OR2A2, OR2A25, OR2A5, OR2AJ1, OR2AT4, OR2B2, OR2C3,
OR2D2, OR2F1, OR2F2, OR2H1, OR2K2, OR2L3, OR2M2, OR2M4, OR2M5, OR2Z1, OR3A1, OR3A2, OR3A3, OR4D1, OR4D10, OR4E2, OR4K2, OR4N5, OR4S1, OR4X2, OR51A4, OR51B2, OR51D1, OR51H1, OR51J1,
OR51Q1, OR51S1, OR51T1, OR52B4, OR52D1, OR52E5, OR52E6, OR52I1, OR52N2, OR56A1, OR5B12, OR5B17, OR5B2, OR5C1, OR5D13, OR5D16, OR5D3, OR5K1, OR5K2, OR5M1, OR6B1, OR6B3, OR6J1, OR6K2, OR6P1,
OR6Q1, OR6X1, OR7A17, OR7C2, OR7D2, OR7G2, OR8B3, OR8B4, OR8D2, OR8D4, OR8G1, OR8G5, OR8H2, OR9A4, OR9I1, ORAI1, ORAI2, ORC1, ORC2, ORC3, ORC4, ORC5, ORC6, ORMDL1, ORMDL3,
OS9, OSBP, OSBPL1A, OSBPL2, OSBPL3, OSBPL6, OSBPL7, OSBPL8, OSBPL9, OSCP1, OSER1, OSGEP, OSGIN1, OSMR, OST4, OSTC, OSTF1, OTOP2, OTP, OTUB1, OTUD1, OTUD3, OTUD4, OTUD5, OTUD6B,
OTUD7B, OTULIN, OVCA2, OVCH1, OVGP1, OVOL2, OXA1L, OXCT1, OXLD1, OXNAD1, OXR1, OXSM, OXSR1, OXT, P3H1, P3H2, P3H3, P3H4, P4HA1, P4HA2, P4HA3, P4HB, P4HTM, PA2G4, PAAF1,
PAAT, PABIR1, PABPC1, PABPC4, PABPN1, PACC1, PACRGL, PACS1, PACS2, PACSIN2, PADI4, PAEP, PAF1, PAFAH1B1, PAFAH1B2, PAFAH2, PAGE2B, PAGE4, PAGR1, PAICS, PAIP1, PAIP2, PAK1, PAK1IP1, PAK2,
PAK4, PAK5, PALB2, PALD1, PALLD, PALM, PALM2AKAP2, PALM3, PALMD, PALS1, PALS2, PAM, PAMR1, PAN2, PANK2, PANK3, PANO1, PANX1, PANX3, PAOX, PAPLN, PAPOLA, PAPOLG, PAPSS1, PAPSS2,
PAQR3, PAQR4, PARD3, PARD3B, PARD6A, PARD6B, PARG, PARK7, PARL, PARM1, PARN, PARP1, PARP10, PARP11, PARP16, PARP2, PARP3, PARP4, PARP6, PARP8, PARP9, PARPBP, PARVA, PARVB, PASK,
PATE2, PATL1, PATL2, PAWR, PAX6, PAXBP1, PAXIP1, PBDC1, PBRM1, PBX1, PBX3, PBX4, PC, PCBD2, PCBP1, PCBP2, PCBP4, PCCA, PCCB, PCDH1, PCDH15, PCDH20, PCDH7, PCDH9, PCDHA1,
PCDHB1, PCDHB16, PCDHB3, PCDHB5, PCDHGA1, PCDHGA11, PCDHGA2, PCDHGA7, PCDHGA8, PCDHGA9, PCDHGC3, PCDHGC4, PCED1B, PCF11, PCGF1, PCGF3, PCID2, PCIF1, PCLAF, PCLO, PCM1, PCMT1, PCMTD1, PCNA, PCNP,
PCNT, PCNX1, PCNX2, PCNX3, PCNX4, PCOLCE2, PCP4, PCSK1, PCSK2, PCSK5, PCSK7, PCYOX1, PCYOX1L, PCYT1A, PCYT1B, PCYT2, PDAP1, PDCD10, PDCD11, PDCD2, PDCD2L, PDCD4, PDCD5, PDCD6, PDCD6IP,
PDCD7, PDCL, PDCL2, PDCL3, PDE11A, PDE12, PDE1C, PDE4A, PDE4C, PDE4D, PDE4DIP, PDE5A, PDE6D, PDE6G, PDE7A, PDE7B, PDE8A, PDE8B, PDF, PDGFC, PDGFD, PDHA1, PDHA2, PDHB, PDIA3,
PDIA4, PDIA5, PDIA6, PDIK1L, PDK2, PDK3, PDK4, PDLIM1, PDLIM3, PDLIM5, PDLIM7, PDRG1, PDS5A, PDSS1, PDSS2, PDXDC1, PDXK, PDXP, PDZD11, PDZD8, PDZD9, PDZK1, PDZK1IP1, PEAK1, PEDS1,
PEDS1-UBE2V1, PEF1, PEG10, PELI1, PELI2, PELI3, PELO, PELP1, PEMT, PER1, PER3, PERM1, PES1, PET100, PET117, PEX1, PEX11A, PEX11B, PEX11G, PEX12, PEX13, PEX14, PEX16, PEX19, PEX2,
PEX26, PEX3, PEX39, PEX5, PEX5L, PEX6, PEX7, PFDN1, PFDN2, PFDN4, PFDN5, PFKFB2, PFN1, PFN2, PFN4, PGAM1, PGAM2, PGAM4, PGAM5, PGAP1, PGAP2, PGAP3, PGAP4, PGBD1, PGBD2,
PGBD3, PGBD4, PGBDF, PGC, PGCKA1, PGD, PGGT1B, PGK1, PGK2, PGLS, PGLYRP2, PGLYRP4, PGM1, PGM2L1, PGM3, PGP, PGPEP1, PGRMC2, PGS1, PHACTR1, PHACTR4, PHAF1, PHB1, PHB2, PHC1,
PHC2, PHC3, PHETA1, PHETA2, PHF1, PHF12, PHF13, PHF14, PHF19, PHF20, PHF20L1, PHF21A, PHF3, PHF5A, PHF6, PHF7, PHF8, PHGDH, PHIP, PHKA2, PHKB, PHKG1, PHKG2, PHLDB1, PHLPP1,
PHOSPHO2, PHPT1, PHTF1, PHTF2, PHYH, PHYHD1, PHYHIPL, PHYKPL, PI16, PI3, PI4K2A, PI4K2B, PI4KA, PIAS2, PIAS3, PIAS4, PIBF1, PIDD1, PIERCE2, PIGA, PIGB, PIGBOS1, PIGF, PIGG, PIGH,
PIGK, PIGL, PIGM, PIGN, PIGP, PIGT, PIGW, PIGY, PIGZ, PIH1D1, PIH1D2, PIK3AP1, PIK3C2A, PIK3C2B, PIK3C2G, PIK3CA, PIK3CB, PIK3CD, PIK3R3, PIK3R4, PIKFYVE, PIM1, PIM2, PIM3, PIMREG,
PIN4, PINK1, PINLYP, PINX1, PIP, PIP4K2A, PIP4K2B, PIP4K2C, PIP4P1, PIP4P2, PIP5K1A, PIP5K1C, PIPOX, PIRT, PISD, PITHD1, PITPNA, PITPNB, PITPNC1, PITPNM1, PITPNM3, PITRM1, PITX1, PIWIL2, PIWIL4,
PJA2, PJVK, PKD1L2, PKD2, PKD2L2, PKDCC, PKHD1, PKHD1L1, PKIA, PKIB, PKIG, PKMYT1, PKN1, PKN2, PKN3, PKNOX1, PKP2, PKP4, PLA2G12A, PLA2G12B, PLA2G15, PLA2G1B, PLA2G2E, PLA2G4B, PLA2G4C,
PLA2G6, PLA2R1, PLAA, PLAAT2, PLAAT5, PLAC8, PLAG1, PLAGL2, PLAUR, PLBD2, PLCB4, PLCD1, PLCD4, PLCE1, PLCG1, PLCG2, PLCH1, PLCL1, PLCXD2, PLD1, PLD3, PLD5, PLD6, PLEK, PLEK2,
PLEKHA1, PLEKHA2, PLEKHA3, PLEKHA7, PLEKHA8, PLEKHB2, PLEKHD1, PLEKHF2, PLEKHG3, PLEKHG5, PLEKHG7, PLEKHH2, PLEKHJ1, PLEKHM1, PLEKHM3, PLET1, PLIN1, PLIN3, PLK2, PLK3, PLK4, PLLP, PLOD1, PLOD3, PLP2,
PLPBP, PLPP1, PLPP2, PLPP3, PLPP5, PLPP7, PLRG1, PLS1, PLS3, PLSCR3, PLVAP, PLXDC1, PLXNA3, PLXNA4, PLXNB3, PM20D1, PM20D2, PMEL, PMF1, PMIS2, PMM2, PMP2, PMPCA, PMPCB, PMS1,
PMS2, PMVK, PNKD, PNKP, PNLDC1, PNLIP, PNLIPRP1, PNMA1, PNMA8A, PNMA8C, PNN, PNO1, PNP, PNPLA2, PNPLA3, PNPLA7, PNPLA8, PNPO, PNPT1, PNRC1, PNRC2, POC1A, POC1B, POC1B-GALNT4, POC5,
PODN, PODNL1, POFUT1, POFUT2, POFUT4, POGK, POGLUT1, POGLUT2, POGLUT3, POGZ, POLA1, POLA2, POLD3, POLDIP2, POLDIP3, POLE, POLE2, POLE3, POLE4, POLG, POLG2, POLH, POLI, POLK, POLL,
POLM, POLN, POLR1A, POLR1B, POLR1E, POLR1F, POLR1G, POLR1H, POLR2A, POLR2B, POLR2C, POLR2E, POLR2G, POLR2H, POLR2I, POLR2K, POLR2L, POLR3A, POLR3B, POLR3C, POLR3D, POLR3E, POLR3F, POLR3G, POLR3H,
POLR3K, POLRMT, POM121, POM121C, POM121L2, POMC, POMGNT2, POMK, POMP, POMT1, POMT2, PON1, PON2, POP1, POP5, POP7, POR, PORCN, POT1, POTEH, POU1F1, POU2AF3, POU2F1, POU2F2, POU3F1,
POU3F2, POU5F1B, POU6F1, POU6F2, PP2D1, PPA1, PPA2, PPAN, PPARD, PPARG, PPARGC1B, PPAT, PPCDC, PPCS, PPEF2, PPFIA1, PPFIA2, PPFIA3, PPFIA4, PPFIBP1, PPHLN1, PPIA, PPIB, PPIC, PPID,
PPIG, PPIH, PPIL1, PPIL2, PPIL3, PPIL4, PPIP5K2, PPM1A, PPM1B, PPM1D, PPM1E, PPM1F, PPM1G, PPM1H, PPM1K, PPM1L, PPM1N, PPME1, PPOX, PPP1CB, PPP1CC, PPP1R10, PPP1R11, PPP1R12A, PPP1R12B,
PPP1R12C, PPP1R13B, PPP1R13L, PPP1R14D, PPP1R15A, PPP1R15B, PPP1R17, PPP1R1C, PPP1R2, PPP1R21, PPP1R2C, PPP1R35, PPP1R37, PPP1R3B, PPP1R3C, PPP1R3D, PPP1R3E, PPP1R3F, PPP1R42, PPP1R8, PPP1R9A, PPP2CA, PPP2CB, PPP2R1A, PPP2R2D,
PPP2R3B, PPP2R3C, PPP2R5A, PPP2R5B, PPP2R5C, PPP2R5E, PPP3CA, PPP3CB, PPP3R1, PPP4C, PPP4R1, PPP4R2, PPP4R3A, PPP4R3B, PPP5C, PPP5D1P, PPP6C, PPP6R1, PPP6R2, PPP6R3, PPRC1, PPT1, PPTC7, PPWD1, PQBP1,
PRADC1, PRAF2, PRCP, PRDM1, PRDM10, PRDM11, PRDM14, PRDM2, PRDM4, PRDM5, PRDM8, PRDX1, PRDX2, PRDX3, PRDX5, PRDX6, PREB, PRELID1, PRELID2, PRELID3A, PRELID3B, PREP, PREPL, PRF1, PRG3,
PRH1, PRICKLE2, PRICKLE4, PRIM1, PRIM2, PRIMPOL, PRKAA1, PRKAA2, PRKAB1, PRKAB2, PRKACB, PRKAG1, PRKAG2, PRKAG3, PRKAR1A, PRKAR1B, PRKAR2A, PRKAR2B, PRKCA, PRKCE, PRKCG, PRKCH, PRKCI, PRKCQ, PRKCSH,
PRKD1, PRKD3, PRKDC, PRKG1, PRKRA, PRKRIP1, PRLR, PRM1, PRMT2, PRMT3, PRMT5, PRMT6, PRMT7, PRMT9, PRNP, PROCR, PROK1, PROKR1, PROM1, PROM2, PROP1, PRORP, PROS1, PROSER1, PROSER2,
PROSER3, PROX2, PROZ, PRP4K, PRPF18, PRPF19, PRPF3, PRPF31, PRPF38A, PRPF38B, PRPF39, PRPF4, PRPF40A, PRPF40B, PRPF6, PRPF8, PRPH2, PRPSAP1, PRPSAP2, PRR11, PRR12, PRR14L, PRR16, PRR19, PRR23C,
PRR23E, PRR27, PRR29, PRR34, PRR36, PRR4, PRRC1, PRRC2B, PRRC2C, PRRG1, PRRG2, PRRT1B, PRRT3, PRRX1, PRRX2, PRSS12, PRSS23, PRSS38, PRSS46P, PRSS50, PRSS54, PRSS57, PRSS8, PRTFDC1, PRTG,
PRUNE1, PRUNE2, PRXL2A, PRXL2C, PSAP, PSAT1, PSCA, PSD, PSD2, PSEN1, PSG1, PSKH2, PSMA1, PSMA2, PSMA3, PSMA4, PSMA5, PSMA7, PSMA8, PSMB1, PSMB10, PSMB3, PSMB4, PSMB6, PSMB7,
PSMC1, PSMC2, PSMC3, PSMC3IP, PSMC4, PSMC6, PSMD1, PSMD10, PSMD11, PSMD12, PSMD13, PSMD3, PSMD4, PSMD5, PSMD7, PSMD8, PSMD9, PSME3, PSME3IP1, PSME4, PSMF1, PSMG2, PSMG4, PSPC1, PSPH,
PSPN, PSRC1, PSTK, PSTPIP2, PTAR1, PTBP1, PTBP2, PTBP3, PTCD1, PTCD2, PTCD3, PTCHD4, PTCRA, PTDSS1, PTDSS2, PTEN, PTER, PTGDR, PTGER1, PTGER2, PTGER4, PTGES, PTGES3, PTGES3L, PTGIS,
PTGR1, PTGR2, PTGS2, PTH, PTH2R, PTHLH, PTK2, PTK2B, PTK6, PTMA, PTOV1, PTP4A2, PTPDC1, PTPMT1, PTPN1, PTPN12, PTPN13, PTPN18, PTPN2, PTPN21, PTPN22, PTPN23, PTPN3, PTPN4, PTPN5,
PTPN6, PTPN9, PTPRE, PTPRH, PTPRM, PTPRN2, PTPRQ, PTPRS, PTPRU, PTPRZ1, PTRH1, PTRH2, PTRHD1, PTS, PTTG1, PTTG1IP, PTTG2, PTX3, PUF60, PUM1, PUM3, PURA, PURB, PURG, PUS1,
PUS3, PUS7L, PVR, PWP1, PWWP2A, PWWP3A, PXDN, PXDNL, PXK, PXMP2, PXMP4, PXN, PXT1, PYCR1, PYCR2, PYCR3, PYGB, PYROXD1, PYROXD2, PYURF, PYY, QDPR, QKI, QNG1, QPCT,
QPCTL, QPRT, QRFPR, QRICH1, QRSL1, QSOX1, QTMAN, QTRT1, QTRT2, R3HCC1, R3HCC1L, R3HDM1, R3HDM2, R3HDM4, RAB10, RAB11A, RAB11B, RAB11FIP1, RAB11FIP2, RAB11FIP5, RAB12, RAB14, RAB15, RAB18, RAB19,
RAB1A, RAB1B, RAB21, RAB22A, RAB23, RAB24, RAB27A, RAB28, RAB29, RAB2A, RAB2B, RAB30, RAB31, RAB33B, RAB34, RAB35, RAB37, RAB3A, RAB3C, RAB3D, RAB3GAP2, RAB40A, RAB40C, RAB42, RAB43,
RAB44, RAB4A, RAB4B, RAB5A, RAB5B, RAB5IF, RAB6A, RAB7A, RAB7B, RAB8A, RAB8B, RAB9A, RAB9B, RABAC1, RABEP1, RABEP2, RABEPK, RABGAP1, RABGAP1L, RABGEF1, RABGGTB, RABIF, RABL3, RABL6, RAC1,
RAC3, RACK1, RAD1, RAD18, RAD21, RAD21L1, RAD23A, RAD23B, RAD50, RAD51, RAD51AP1, RAD51D, RAD52, RAD54B, RAD54L, RAD54L2, RAD9A, RAD9B, RADX, RAE1, RAET1E, RAET1G, RAF1, RAG1, RAG2,
RAI14, RALA, RALB, RALBP1, RALGAPA1, RALGAPA2, RALGAPB, RALGDS, RALGPS1, RALGPS2, RALYL, RAMAC, RAMP1, RAN, RANBP10, RANBP17, RANBP2, RANBP3, RANBP9, RANGAP1, RANGRF, RAP1A, RAP1GAP2, RAP1GDS1, RAP2A,
RAP2B, RAP2C, RAPGEF2, RAPGEF4, RAPGEF5, RAPGEF6, RAPGEFL1, RAPH1, RAPSN, RARA, RARB, RARS1, RARS2, RASA1, RASA2, RASA3, RASAL2, RASAL3, RASGEF1C, RASGRF2, RASGRP2, RASL11B, RASSF1, RASSF2, RASSF6,
RAVER1, RB1, RBBP4, RBBP5, RBBP7, RBBP8, RBBP9, RBFA, RBFOX2, RBFOX3, RBIS, RBKS, RBL1, RBL2, RBM10, RBM12, RBM12B, RBM14, RBM15, RBM15B, RBM17, RBM18, RBM19, RBM20, RBM22,
RBM23, RBM24, RBM25, RBM26, RBM27, RBM28, RBM3, RBM33, RBM34, RBM39, RBM4, RBM42, RBM43, RBM45, RBM46, RBM47, RBM48, RBM4B, RBM5, RBM6, RBM7, RBM8A, RBMS1, RBMS3, RBMX2,
RBMXL1, RBMXL2, RBP2, RBP5, RBPJ, RBPJL, RBSN, RBX1, RC3H1, RC3H2, RCAN1, RCAN2, RCAN3, RCBTB1, RCC1, RCC1L, RCC2, RCCD1, RCE1, RCHY1, RCN1, RCN2, RCOR1, RCOR2, RCSD1,
RD3L, RDH10, RDH11, RDH13, RDH14, RDM1, RDX, REC114, REC8, RECQL, RECQL4, RECQL5, REELD1, REEP1, REEP3, REEP5, REEP6, REL, RELA, RELB, RELCH, RELL1, RELN, RENBP, REPIN1,
REPS1, REPS2, RERE, RERG, REST, RETREG2, RETREG3, RETSAT, REV1, REX1BD, REXO1, REXO2, REXO4, REXO5, RFC1, RFC2, RFC3, RFC4, RFESD, RFK, RFLNA, RFLNB, RFPL3S, RFT1, RFWD3,
RFX1, RFX2, RFX3, RFX4, RFX5, RFX6, RFXANK, RFXAP, RGCC, RGL1, RGL3, RGN, RGS1, RGS10, RGS12, RGS13, RGS14, RGS17, RGS18, RGS2, RGS22, RGS3, RGS5, RGS7, RGS7BP,
RGS9BP, RGSL1, RHBDD3, RHBDF1, RHBG, RHCE, RHEB, RHEBL1, RHEX, RHOA, RHOBTB1, RHOBTB2, RHOBTB3, RHOG, RHOH, RHOJ, RHOQ, RHOT1, RHPN2, RIBC1, RIBC2, RIC3, RIC8A, RIC8B, RICTOR,
RIDA, RIF1, RILPL2, RIMKLA, RIMOC1, RIMS1, RIMS2, RIMS4, RIN2, RING1, RINT1, RIOK1, RIOK2, RIOK3, RIOX1, RIOX2, RIPK2, RIPOR2, RIPOR3, RIPPLY3, RIT1, RITA1, RLF, RLIG1, RLIM,
RLN3, RMC1, RMDN1, RMDN2, RMI1, RMI2, RMND1, RNASE12, RNASE4, RNASEH1, RNASEH2A, RNASEH2B, RNASEH2C, RNASEK, RNASEK-C17orf49, RNF10, RNF103, RNF11, RNF111, RNF113A, RNF114, RNF115, RNF121, RNF126, RNF13,
RNF130, RNF133, RNF138, RNF139, RNF141, RNF144B, RNF145, RNF148, RNF149, RNF151, RNF157, RNF166, RNF167, RNF168, RNF169, RNF175, RNF180, RNF181, RNF182, RNF185, RNF187, RNF19A, RNF19B, RNF2, RNF20,
RNF215, RNF216, RNF217, RNF220, RNF222, RNF223, RNF224, RNF225, RNF227, RNF24, RNF26, RNF32, RNF34, RNF38, RNF41, RNF43, RNF7, RNF8, RNFT1, RNFT2, RNGTT, RNH1, RNMT, RNPC3, RNPEP,
RNPS1, RO60, ROBO1, ROCK1, ROCK2, ROMO1, ROPN1L, ROR1, RP2, RPA1, RPA2, RPA3, RPAIN, RPAP1, RPAP2, RPAP3, RPE, RPF2, RPGR, RPGRIP1, RPGRIP1L, RPH3A, RPH3AL, RPIA, RPL10,
RPL10A, RPL10L, RPL11, RPL12, RPL13, RPL13A, RPL14, RPL15, RPL18, RPL18A, RPL19, RPL21, RPL22, RPL22L1, RPL23, RPL23A, RPL24, RPL26, RPL26L1, RPL27, RPL27A, RPL29, RPL3, RPL30, RPL31,
RPL32, RPL34, RPL35, RPL35A, RPL36, RPL36A, RPL36A-HNRNPH2, RPL36AL, RPL37, RPL38, RPL39, RPL3L, RPL41, RPL5, RPL6, RPL7, RPL7A, RPL7L1, RPL8, RPL9, RPLP0, RPLP1, RPLP2, RPN1, RPN2,
RPP14, RPP25, RPP30, RPP38, RPP40, RPRD1A, RPRD1B, RPRD2, RPRM, RPS10, RPS10-NUDT3, RPS11, RPS12, RPS13, RPS14, RPS15, RPS15A, RPS16, RPS17, RPS18, RPS19, RPS19BP1, RPS2, RPS20, RPS21,
RPS25, RPS26, RPS27, RPS27A, RPS27AP5, RPS28, RPS29, RPS3, RPS3A, RPS4X, RPS5, RPS6, RPS6KA3, RPS6KA5, RPS6KA6, RPS6KB1, RPS6KB2, RPS6KC1, RPS7, RPS8, RPS9, RPSA, RPTOR, RPUSD2, RPUSD3,
RPUSD4, RRAD, RRAGA, RRAGB, RRAGC, RRAGD, RRAS, RRAS2, RRBP1, RREB1, RRM1, RRM2, RRM2B, RRN3, RRP1, RRP12, RRP15, RRP1B, RRP36, RRP7A, RRP8, RRP9, RRS1, RSAD1, RSAD2,
RSBN1, RSBN1L, RSF1, RSL1D1, RSL24D1, RSPH1, RSPH14, RSPH3, RSPH6A, RSPO4, RSPRY1, RSRC1, RSRC2, RSRP1, RSU1, RTCA, RTEL1, RTEL1-TNFRSF6B, RTF2, RTKN2, RTL10, RTL8A, RTL8B, RTN1, RTN3,
RTN4, RTN4IP1, RTN4R, RTP1, RTP4, RTRAF, RTTN, RUBCN, RUFY1, RUFY2, RUMY1, RUNDC1, RUNDC3A, RUNDC3B, RUNX1, RUNX1T1, RUNX2, RUSC2, RUSF1, RUVBL1, RUVBL2, RWDD1, RWDD2A, RWDD2B, RWDD3,
RWDD4, RXFP1, RXFP4, RXRB, RYBP, RYK, RYR1, S100A1, S100A11, S100A14, S100A6, S100A7P3, S100PBP, S1PR1, S1PR4, S1PR5, SAA1, SAA2, SAA2-SAA4, SAA4, SAAL1, SAC3D1, SACK1A, SACK1B, SACK1D,
SACK1G, SACM1L, SAE1, SAFB, SAFB2, SAMD10, SAMD15, SAMD4A, SAMD4B, SAMD5, SAMHD1, SAMM50, SAMTOR, SANBR, SAP130, SAP18, SAP30, SAP30BP, SAP30L, SAPCD2, SAR1A, SAR1B, SARAF, SARDH, SARM1,
SARS1, SARS2, SART1, SART3, SASH3, SASS6, SAT1, SATB2, SAV1, SAXO1, SAXO5, SAXO6, SAYSD1, SBF2, SBK2, SBK3, SBNO1, SBNO2, SBSN, SBSPON, SC5D, SCAF1, SCAF11, SCAF4, SCAF8,
SCAI, SCAMP1, SCAMP2, SCAMP3, SCAMP4, SCAMP5, SCAND3, SCAP, SCAPER, SCCPDH, SCD, SCFD1, SCFD2, SCG3, SCGB1A1, SCGB1D1, SCGB1D4, SCGB2A1, SCGB2B2, SCGN, SCHIP1, SCIMP, SCIN, SCLT1, SCLY,
SCMH1, SCML2, SCN1A, SCN2A, SCN3A, SCN4A, SCN5A, SCN9A, SCNM1, SCNN1D, SCNN1G, SCO2, SCOC, SCRIB, SCRN1, SCRN3, SCUBE1, SCUBE2, SCUBE3, SCX, SCYGR5, SCYL1, SCYL2, SCYL3, SDAD1,
SDC1, SDCBP, SDCCAG8, SDE2, SDF2, SDF2L1, SDF4, SDHA, SDHAF1, SDHAF2, SDHAF3, SDHAF4, SDHB, SDHC, SDHD, SDK1, SDR39U1, SDR42E1, SDR9C7, SDSL, SEC11A, SEC11C, SEC13, SEC14L1, SEC14L2,
SEC14L4, SEC14L5, SEC14L6, SEC16A, SEC16B, SEC22A, SEC22B, SEC22C, SEC23A, SEC23B, SEC23IP, SEC24A, SEC24B, SEC24C, SEC24D, SEC31A, SEC61A1, SEC61A2, SEC61B, SEC61G, SEC62, SEC63, SECISBP2, SECISBP2L, SEL1L,
SEL1L2, SEL1L3, SELE, SELENBP1, SELENOF, SELENOH, SELENOI, SELENOK, SELENOM, SELENOP, SELENOS, SELENOT, SELENOV, SELENOW, SELL, SELP, SELPLG, SEM1, SEMA3C, SEMA3D, SEMA3E, SEMA3F, SEMA4B, SEMA5A, SEMA6A,
SEMA6B, SEMG1, SENP2, SENP3, SENP3-EIF4A1, SENP5, SENP6, SENP7, SENP8, SEPHS1, SEPHS2, SEPSECS, SEPTIN1, SEPTIN10, SEPTIN11, SEPTIN12, SEPTIN2, SEPTIN7, SEPTIN8, SERAC1, SERBP1, SERF2, SERGEF, SERHL2, SERINC1,
SERINC3, SERINC4, SERINC5, SERP1, SERP2, SERPINB1, SERPINB13, SERPINB2, SERPINB6, SERPINB8, SERPINB9, SERPIND1, SERPINE1, SERPINI1, SERTAD1, SERTAD2, SERTAD3, SERTAD4, SESN1, SESN2, SESTD1, SET, SETD1A, SETD2, SETD3,
SETD4, SETD5, SETD6, SETD7, SETDB1, SETDB2, SETMAR, SETX, SEZ6L2, SF1, SF3A1, SF3A2, SF3A3, SF3B1, SF3B2, SF3B3, SF3B4, SF3B5, SF3B6, SFMBT2, SFN, SFPQ, SFR1, SFSWAP, SFT2D1,
SFT2D2, SFT2D3, SFTPA2, SFXN1, SFXN2, SFXN4, SGCB, SGCE, SGCG, SGK2, SGK3, SGMS1, SGMS2, SGO1, SGPP1, SGSM2, SGSM3, SGTA, SH2B1, SH2D1B, SH2D2A, SH2D3A, SH2D4A, SH2D4B, SH2D5,
SH2D6, SH2D7, SH3BGR, SH3BGRL2, SH3BGRL3, SH3D19, SH3GL1, SH3GLB1, SH3GLB2, SH3KBP1, SH3PXD2B, SH3RF1, SH3RF2, SH3TC1, SH3TC2, SH3YL1, SHANK2, SHARPIN, SHB, SHC1, SHC2, SHC3, SHC4, SHCBP1, SHD,
SHFL, SHISAL1, SHISAL2A, SHLD2, SHLD3, SHMT1, SHMT2, SHOC1, SHOC2, SHPK, SHPRH, SHQ1, SHROOM1, SHROOM3, SIAE, SIAH1, SIAH2, SIDT2, SIGLEC10, SIGLEC11, SIGLECL1, SIGMAR1, SIK2, SIK3, SIKE1,
SIL1, SIN3B, SIPA1L1, SIPA1L2, SIPA1L3, SIRAL1, SIRPB2, SIRPG, SIRT1, SIRT2, SIRT3, SIRT4, SIRT5, SIRT6, SIVA1, SIX4, SIX5, SKA1, SKA2, SKA3, SKAP1, SKAP2, SKIC2, SKIC3, SKIC8,
SKIDA1, SKIL, SKP1, SKP2, SLA2, SLAIN2, SLAMF1, SLAMF6, SLAMF8, SLBP, SLC10A2, SLC10A3, SLC10A5, SLC10A6, SLC10A7, SLC12A1, SLC12A2, SLC12A5, SLC12A6, SLC12A8, SLC12A9, SLC13A4, SLC13A5, SLC14A1, SLC14A2,
SLC15A1, SLC15A3, SLC15A4, SLC16A11, SLC16A13, SLC16A2, SLC16A6, SLC16A7, SLC17A1, SLC17A2, SLC17A3, SLC17A4, SLC17A5, SLC17A7, SLC17A9, SLC18A1, SLC18A2, SLC19A2, SLC1A4, SLC1A5, SLC1A6, SLC20A1, SLC20A2, SLC22A11, SLC22A13,
SLC22A14, SLC22A15, SLC22A17, SLC22A2, SLC22A25, SLC22A4, SLC22A5, SLC22A7, SLC23A2, SLC24A1, SLC24A5, SLC25A10, SLC25A12, SLC25A13, SLC25A14, SLC25A15, SLC25A16, SLC25A19, SLC25A2, SLC25A20, SLC25A22, SLC25A25, SLC25A26, SLC25A27, SLC25A28,
SLC25A3, SLC25A30, SLC25A31, SLC25A32, SLC25A33, SLC25A35, SLC25A36, SLC25A38, SLC25A39, SLC25A40, SLC25A41, SLC25A42, SLC25A44, SLC25A46, SLC25A5, SLC25A51, SLC25A53, SLC26A11, SLC26A2, SLC26A5, SLC26A8, SLC27A1, SLC27A5, SLC27A6, SLC28A3

Transcription factor: XBP1 (X-box binding protein 1)
